response to acetylcholine
Canis lupus familiaris, Gene Ontology annotations

Any process that results in a change in state or activity of a cell or an organism (in terms of movement, secretion, enzyme production, gene expression, etc.) as a result of an acetylcholine stimulus.

Identifier: GO:1905144
Parent terms: is a response to nitrogen compound; is a response to oxygen-containing compound
Child terms with annotated genes: cellular response to acetylcholine (34)
Aspect: biological process
Evidence codes: IEA electronic annotation

Genes annotated directly (2):
- EDNRA (endothelin receptor type A): involved in, IEA
- FBN1 (fibrillin 1): involved in, IEA

Further genes annotated to more specific terms (34):
CHRNA7 LY6H LOC102154767 CHRM3 LY6E CHRNA3 CHRM4 CHRNG CHRNA6 GNAQ PRKCB CHRM5 CHRNA4 CHRNA2 CHRNA9 CHRNA10 CHRNA1 ATP2B4 LYPD1 CHRNB2 CHRND A0A8I3NJ68 GNA11 HRH3 HRH4
CHRM2 CHRM1 LY6G6D CHRNB3 PSCA RGS10 CHRNB4 CHRNA5 CHRNB1
